Organism: Homo sapiens
Source: DoRothEA, low-confidence levels D and E
Confidence scale: A (highest, curated) to E (lowest, predicted from motifs or co-expression)

Confidence E, positive mode of regulation (22):
HOXD9, PROX1, DMRT3, SLC44A4, SLC29A2, PTHLH, CSN3, PIK3C2G, POU3F4, SMR3B, HOXD13, NTS, RAP1GAP2, HOXD8, MATN2, CD24, HOXC11, DRC11, SPATA31D1, KRT79, PTK7, ABCA4

Transcription factor: HOXD10 (homeobox D10)
